BAZ2A (bromodomain adjacent to zinc finger domain 2A)
Homo sapiens, ChEA3 tissue library, circulatory

Content: genes co-expressed with the factor in samples of this tissue

Co-expressed genes (300):
PHF8, PRRC2A, MAML1, SRRM2, KDM2A, KMT2B, SRCAP, CRAMP1, POM121, DENND4B, PRRC2B, ATN1, SAP130, EP400, CASC3, PLAGL2, MBD6, CPSF7, ATXN2L, ARHGAP17, SETD1B, PTPN23, KMT2D, PROSER1, CREBBP,
POM121C, RERE, LARP1, NCOA6, SETD1A, RP11-384K6.6, PRR12, AC255361.1, ANKHD1-EIF4EBP3, SMG7, MARK2, CCDC97, RIPOR1, RNF44, ZNF592, UBAP2L, ATXN1L, DCAF7, ATF7, ARHGAP23, EP300, CHERP, ARID1A, SF1, MDC1,
CLCN6, ASAP1, GLI3, BRD2, CNOT3, BRPF3, RANBP10, PEAR1, ELF4, RAPGEF1, GPATCH8, GATA2, FBRS, FAM222B, PRMT2IP, MEF2D, FAM193A, WASF2, STX16, ADAR, ZNF609, LRCH4, YLPM1, SELENON, ZNF618,
KHSRP, SLC5A4, CRTC2, MYD88, MADD, TTLL4, HNRNPUL1, MLXIP, ZCCHC14, MAN2A2, MON1B, TSPAN14, GTPBP1, CSNK1D, ZNF142, CBL, SOX7, PRKD2, HCFC1, TRIM25, SYMPK, TERF2, PHACTR4, BAG6, GIT1,
PXN, ZNF384, FBXL7, ACIN1, UBQLN4, POLR2A, HOXA7, FKBP1A, SEC14L1, RPRD2, PTBP1, ZNF512B, APP, MTSS2, CCNB3, CIC, ANKS1A, SF3A1, LDLRAD3, CNNM3, LATS2, ZC3H3, REPIN1, MLLT6, CS,
PHF12, GLYR1, PCGF2, HOXA1, TAP2, PCBP1, TPP1, HOXA4, STRN4, RELA, DOCK6, SLC23A2, SMARCA4, ENG, MED1, PI4KA, PATL1, MGRN1, RAI1, ESAM, RAVER1, FOXRED2, HDAC7, ILF3, SCAF4,
MSL1, SRP68, ANGEL1, FCHSD2, CASKIN2, GGA3, TP53INP2, PITPNM2, ZBED3, IL31RA, ECE1, USP4, ATG2A, FGD5, RUBCN, ADGRG1, HMGA1, CIZ1, NAA60, BAHD1, SMARCD1, TMEM140, PRR14, DOT1L, SP2,
HSPG2, PPP1R13B, BEND7, TRRAP, TSC2, ZC3H7B, TTYH3, NRROS, NCOR2, SLC35A4, GOLGA1, TBC1D10B, ROBO4, PML, GMPR, PRCC, EIF4ENIF1, VWF, AP2B1, SLC9A1, MED12, SKI, CMIP, GSK3A, MAU2,
ASXL1, C1QTNF6, RNF10, ARHGEF15, CDC42BPB, HOXB3, NUP62, ABCC1, MED15, COL18A1, TNRC18, SIN3B, GRK2, PBX2, RAPGEFL1, WWC3, ARMCX4, ASH2L, REXO1, ZC3H18, CSK, TAF1C, MANSC1, MED24, CLSTN3,
STRADA, NUP214, PIEZO1, DAB2IP, C1orf115, INPP1, EPHA2, ABCA3, MVB12B, NFRKB, SNRNP200, SPMIP4, EIF4G2, ZDHHC14, SCARA3, NHSL3, BRD3, TBC1D13, IFI16, PNMA1, DLGAP4, BICRA, PAK2, F2R, PITPNA,
MT-ND5, ZMIZ2, NKIRAS2, TGFB1, RPAP1, GNAS, PLCG1, SLC12A7, NAA40, ULK1, ZSWIM8, GIGYF1, DIAPH1, WDTC1, EPN2, ATP6AP1, ZNF664, CARM1, EML3, GABRR2, DPP9, INTS15, PRPF8, BAHCC1, GPSM3,
TOP1, MDK, TBKBP1, ZYX, HNRNPUL2-BSCL2, FOXP4, ILRUN, SPPL3, MOV10, CC2D1A, R3HDM1, DCAF12L1, RHOJ, TSHZ1, IL15RA, CCDC88C, LENG8, PPP6R1, EDC3, SLC29A3, XPO7, ZC3H4, NLGN3, TRIM14, HNRNPA3
